Disease: Generalized Edema, CTCAE
Species: Homo sapiens
Database: DisGeNET, all sources
UMLS: C4554651
Class: Finding

Score 0.1 to 0.3 (12):
CD55, FSHR, CFH, CFI, CD46, PRF1, PIEZO1, PHGDH, COQ2, TMEM260, PDSS2, HELLPAR
